# cataract 5 multiple types

Organism: Caenorhabditis elegans
Source: Alliance of Genome Resources disease annotations
Evidence codes: IEA electronic annotation

A cataract that has material basis in heterozygous mutation in the gene that encodes heat-shock transcription factor-4 (HSF4) on chromosome 16q22.

Associated genes (1):
- hsf-1 (Heat shock transcription factor hsf-1): implicated via orthology, IEA based on HSF4 (Hsa), Hsf4 (Mmu)

Identifier: DOID:0110255
Synonyms: CAM; Cataract, Marner Type; CTM; CTRCT5; early onset cataract; HSF4-RELATED DISORDER
Parent terms: is a autosomal dominant disease; is a cataract
